GO term: C-5 sterol desaturase activity
Species: Schizosaccharomyces pombe
Database: Gene Ontology annotations
Description: Catalysis of the reaction: 5,7,24(28)-ergostatrienol + O2 + NADPH = 5,7,22,24(28)-ergostatetraenol + 2 H2O + NADP+.
Identifier: GO:0000248
Synonyms: sterol-C5-desaturase activity
Parent terms: is a sterol desaturase activity
Aspect: molecular function
Evidence codes: IBA biological aspect of ancestor

Genes annotated directly (2):
- erg32 (C-5 sterol desaturase Erg32): enables, IBA
- erg31 (C-5 sterol desaturase Erg31): enables, IBA
